Pathway: Wnt
Organism: Rattus norvegicus
Source: NetPath, Enrichment Map gene sets
Note: members projected from human orthologs

Genes (58):
- Akt1 (AKT serine/threonine kinase 1)
- Arhgef4 (Rho guanine nucleotide exchange factor 4)
- Arrb2 (arrestin, beta 2)
- Axin1 (axin 1)
- Ccnd1 (cyclin D1)
- Cdh1 (cadherin 1)
- Cdk6 (cyclin-dependent kinase 6)
- Chd7 (chromodomain helicase DNA binding protein 7)
- Csnk1a1 (casein kinase 1, alpha 1)
- Ctbp1 (C-terminal binding protein 1)
- Daam1 (dishevelled associated activator of morphogenesis 1)
- Dixdc1 (DIX domain containing 1)
- Dkk1 (dickkopf WNT signaling pathway inhibitor 1)
- Dvl3 (dishevelled segment polarity protein 3)
- Frzb (frizzled-related protein)
- Fzd1 (frizzled class receptor 1)
- Fzd4 (frizzled class receptor 4)
- Fzd5 (frizzled class receptor 5)
- Fzd6 (frizzled class receptor 6)
- Fzd9 (frizzled class receptor 9)
- Gpc3 (glypican 3)
- Jun (Jun proto-oncogene, AP-1 transcription factor subunit)
- Jup (junction plakoglobin)
- Kremen1 (kringle containing transmembrane protein 1)
- Lef1 (lymphoid enhancer binding factor 1)
- Lrp1 (LDL receptor related protein 1)
- Lrp5 (LDL receptor related protein 5)
- Map3k7 (mitogen activated protein kinase kinase kinase 7)
- Mapk8 (mitogen-activated protein kinase 8)
- Mark2 (microtubule affinity regulating kinase 2)
- Mesd (mesoderm development LRP chaperone)
- Nfatc2 (nuclear factor of activated T-cells 2)
- Nlk (nemo like kinase)
- Pax2 (paired box 2)
- Pi4k2a (phosphatidylinositol 4-kinase type 2 alpha)
- Pin1 (peptidylprolyl cis/trans isomerase, NIMA-interacting 1)
- Pip5k1b (phosphatidylinositol-4-phosphate 5-kinase type 1 beta)
- Ppp1ca (protein phosphatase 1 catalytic subunit alpha)
- Ppp2ca (protein phosphatase 2 catalytic subunit alpha)
- Prkaca (protein kinase cAMP-activated catalytic subunit alpha)
- Prkca (protein kinase C, alpha)
- Prkcb (protein kinase C, beta)
- Prkcd (protein kinase C, delta)
- Prkcg (protein kinase C, gamma)
- Rac1 (Rac family small GTPase 1)
- Rhoa (ras homolog family member A)
- Ror1 (receptor tyrosine kinase-like orphan receptor 1)
- Sfrp1 (secreted frizzled-related protein 1)
- Sfrp2 (secreted frizzled-related protein 2)
- Smad1 (SMAD family member 1)
- Tcf4 (transcription factor 4)
- Tcf7l2 (transcription factor 7 like 2)
- Wnt1 (Wnt family member 1)
- Wnt2 (Wnt family member 2)
- Wnt3 (Wnt family member 3)
- Wnt5a (Wnt family member 5A)
- Yes1 (YES proto-oncogene 1, Src family tyrosine kinase)
- Ywhab (tyrosine 3-monooxygenase/tryptophan 5-monooxygenase activation protein, beta)
